# WEE1

Organism: Homo sapiens
Source: Harmonizome dataset Pathway Commons Protein-Protein Interactions
Set type: interacting protein
Association: protein-protein associations from low-throughput or high-throughput protein-protein interaction data
Measurement: association by data aggregation

WEE1 G2 checkpoint kinase. This gene encodes a nuclear protein, which is a tyrosine kinase belonging to the Ser/Thr family of protein kinases. This protein catalyzes the inhibitory tyrosine phosphorylation of CDC2/cyclin B kinase, and appears to coordinate the transition between DNA replication and mitosis by protecting the nucleus from cytoplasmically activated CDC2 kinase. [provided by RefSeq, Jul 2008] (NCBI Entrez Gene Database, 7465)

Genes (456):
ACVR2B, TEC, CDC27, ANAPC5, CAMKK2, RPLP0, AP2A2, PPL, PLK4, GAPDH, GNAI2, LIMK1, ANAPC1, PRKCD, SKP2, PAK4, RPS6KA1, RPS19, PPP1CA, NEK6, HIPK1, TMX1, TUBB4B, LIMK2, CDCA3,
CDC25C, ACVR1, ARHGAP21, MARK1, EFTUD2, RPS4X, SPECC1, MAP3K7, ANXA8L1, SRPK2, RPL35A, TBKBP1, EPHA7, HSPA8, H1-10, ACTB, MAP3K3, MAPK14, FRYL, SKP1, TCOF1, ANXA8, NPAT, SEC16A, HSPA1L,
ANP32A, PHGDH, CSNK1A1, PKN3, BTK, RPS6KA3, CAD, CDK9, EIF2AK4, TBK1, PRPF8, EPHB3, CAMK2G, MAPK1, RBM10, DCK, MYOCD, GSK3B, ZRANB2, POLR1C, PPP2R1A, RPL18, RPL35, POLR2E, FES,
SERPINB5, CDKN1B, CDK5, LEO1, CALM1, THRAP3, SRRM2, PALM2AKAP2, EEF1A2, RPS3A, AP2M1, MTOR, CAMK2D, YWHAQ, LRP11, PPM1A, SMAD3, CASP3, RPL36, CRK, PPP1R12A, FGR, EPB41L3, PIP4K2C, NCK2,
MAPK3, DYRK1A, CDC42BPA, PRKAB2, RPL26, TUBB2A, SRC, CSNK2A1, EIF2AK1, MLLT1, SIK2, PPM1B, BRD3, CSNK2B, TAOK3, MAP4K2, ACTN4, PPIA, ALPK3, BCR, AP2A1, PDE4A, TJP1, ADAM28, PAXIP1,
CAMK2B, RPL12, PDPK1, CCNB2, GNB1, TUBA3C, NOLC1, MELK, CLTA, TYK2, NSUN2, BRAF, TYMP, CDK3, TRIM28, NEK11, XRCC6, CDK12, ARRB2, GDI2, GNB2, SAG, SSB, NONO, ADK,
DYNC1H1, NPM1, MAPK8, PRKCG, SFN, ADCK1, NEDD4, SPEG, PAK5, AURKB, DDX3X, DDX5, CHEK1, TNK1, PRKD2, MUS81, PLK1, DCTPP1, BSN, H2AX, ROCK2, CDK4, CCNB1, AFF4, TTN,
SGK1, RPL21, DDR1, HSPA1B, MAPK10, RPLP1, SVIL, SPIN3, PTPN18, CDK17, IGF2BP1, AAK1, PRKAA1, ARHGEF11, HSP90AB1, S100A9, SPRR2A, HSPA6, RPL30, CHUK, RIPK2, HNRNPU, KPNB1, TANK, PHKG2,
NUCLEOLIN, PTK2, CDKN1C, EEF1A1, IQGAP1, PDE4D, BCLAF1, IDE, POLR1A, EPHB2, MISP, HCK, BRSK1, ESPL1, PRKCB, C2CD5, HNRNPH1, ULK3, ANAPC4, TMEM94, ARHGEF12, BRD4, KIF24, LYN, MOB1A,
ACTC1, SPTBN2, CSK, TNIK, YWHAG, SLK, CFL1, PRKAB1, EPHA5, ATAD3B, PTK2B, YBX1, ANXA2, DOK1, RPL4, CSNK1A1L, STAT1, BRSK2, AKT1, RPS6KA2, FOLR1, H1-1, EPHB1, CDK13, SPIN1,
TMOD3, GRAMD1A, MAP3K2, AP2B1, TNK2, SSBP1, SCYL2, PRKDC, CCNO, PDHA1, RPS17, COQ8A, SNRNP40, ACTR3, ABL2, SHC1, CCNH, RPS6KA4, ARF4, RANGAP1, H2AC21, INSR, ANXA4, CAPN1, HNRNPA1,
IGF1R, BSG, SNRPD2, CCNA1, MNAT1, PHKA2, RPL22, STK38, BTRC, MAP3K11, ABL1, CSNK1D, EPHA2, CCNA2, SACK1A, PKM, EZR, GAPVD1, JAK2, CDK7, RPLP2, ARHGEF6, CCNE2, CDK1, CSNK1G3,
BOLA2, DOK2, MAP3K4, WDR77, FLNA, NEXN, AZI2, ATF2, DHX15, MAPK6, PIK3C2A, PKN1, MYL6, HDAC2, RPA1, SMURF1, TUBA1B, NEK9, VCP, PRMT5, CAMK2A, PIN1, GSK3A, VPS35, ANAPC2,
CSNK1E, VIM, EIF3J, KIT, AFDN, AURKA, TRIM29, ATP5F1A, ARHGAP17, MAP4K5, CSN2, NTRK1, TUBA4A, PABPC1, MYO1C, CTNNA1, CORO1C, SNRPD1, GAK, ERH, FER, TAB1, H2BC21, PRKCQ, HNRNPA1L2,
HRNR, FGFR1, ATP5F1C, RPS6KA6, PRP4K, FYN, PRKCA, EIF4B, RPS3, MAPK15, MAPK9, JAK1, HNRNPM, ATM, TAOK1, RPL11, CPS1, SF3B1, BLK, SPRR2B, ATP5F1B, CLTB, ATR, GNB4, TUBA1C,
CUL5, CSNK1G1, MARK4, CLK1, LSM14A, ARRB1, G3BP1, NQO2, PKMYT1, CENPF, SPTAN1, MYH9, SF3B2, AP3B2, HSPA5, CPNE1, NOP10, TNFRSF14, RPL7A, H1-2, SNRNP200, CAPZA2, UBB, YES1, YWHAB,
GFPT1, NLK, HNRNPD, ACVR1B, GSN, BRD8, AAR2, MARK2, FBXW11, DGKE, IKBKE, YWHAZ, MAD1L1, SIK3, CDK2, ARAF, EPHB4, MAP3K1, MAP2K2, ACOX3, SFPQ, CKS1B, INPPL1, TUBB3, CDC23,
UBC, MARK3, RPL19, RAB11FIP5, STK16, BMP2K, PDLIM7, MAP3K14, CCNE1, RPL31, CSNK1G2, ANAPC7, CA2, ALDOA, CKS2, EIF4A1, TGFBR1, DGKZ, SPRR2E, BMPR1A, SYK, AHRR, TMPO, ALYREF, HTATSF1,
PGK1, HNRNPK, TESK2, NOP56, CSNK2A2, RPL7

Link: http://www.ncbi.nlm.nih.gov/gene/7465
